# Senior-Loken syndrome

Organism: Rattus norvegicus
Source: Alliance of Genome Resources disease annotations
Evidence codes: IEA electronic annotation

A syndrome characterized by progressive wasting of the filtering unit of the kidney (nephronophthisis), with or without medullary cystic renal disease, and progressive eye disease.

Associated genes (2):
- Wdr19 (WD repeat domain 19): implicated via orthology, IEA based on WDR19 (Hsa)
- Tmem218 (transmembrane protein 218): implicated via orthology, IEA based on Tmem218 (Mmu)

Further genes annotated to more specific terms (6):
- Cep290 (centrosomal protein 290)
- Ift54 (intraflagellar transport 54)
- Iqcb1 (IQ motif containing B1)
- Nphp1 (nephrocystin 1)
- Nphp4 (nephrocystin 4)
- Sdccag8 (SHH signaling and ciliogenesis regulator SDCCAG8)

Identifier: DOID:0050576
Synonyms: juvenile nephronophthisis with Leber amaurosis; renal dysplasia and retinal aplasia; renal dysplasia retinal aplasia; renal-retinal syndrome; Senior-Løken syndrome
Parent terms: is a autosomal recessive disease; is a Leber congenital amaurosis; is a syndrome; is a cystic kidney disease; is a Hereditary Optic Atrophies
Child terms with annotated genes: Senior-Loken syndrome 1 (1); Senior-Loken syndrome 4 (1); Senior-Loken syndrome 5 (1); Senior-Loken syndrome 6 (1); Senior-Loken syndrome 7 (1); Senior-Loken syndrome 8 (1); Senior-Loken syndrome 9 (1)
